Down syndrome
Caenorhabditis elegans, Alliance of Genome Resources disease annotations

A chromosomal duplication syndrome that is characterized by flat-looking facial features and weak muscle tone (hypotonia) in infancy and is caused by trisomy of all or a critical portion of chromosome 21 and is associated with intellectual disability.

Identifier: DOID:14250
Synonyms: 47,XX,+21; 47,XY,+21; complete trisomy 21 syndrome; Down's syndrome; Down's syndrome - trisomy 21; Downs syndrome
Parent terms: is a intellectual disability; is a Trisomy; is a Multiple Abnormalities
Child terms with annotated genes: transient myeloproliferative syndrome (1); myeloid leukemia associated with Down Syndrome (1)
Evidence codes: IEA electronic annotation; IMP mutant phenotype

Associated genes (39):
- arp-1 (Actin): marker via orthology, IEA based on ACTR1A (Hsa)
- arx-6 (putative actin-related protein 2/3 complex subunit 4): marker via orthology, IEA based on ARPC4 (Hsa)
- C32B5.7 (Peptidase C1A papain C-terminal domain-containing protein): marker via orthology, IEA based on CTSS (Hsa)
- cbs-1 (Cystathionine beta-synthase cbs-1): implicated via orthology, IEA based on CYS4 (Sce)
- cbs-2 (Putative cystathionine beta-synthase cbs-2): implicated via orthology, IEA based on CYS4 (Sce)
- cri-2 (Putative metalloproteinase inhibitor tag-225): marker via orthology, IEA based on TIMP1 (Hsa)
- cysl-2 (Bifunctional L-3-cyanoalanine synthase/cysteine synthase): implicated, IMP PMID:29367452
- dog-1 (Helicase ATP-binding domain-containing protein): marker via orthology, IEA based on BRIP1 (Hsa)
- F38B6.4 (Phosphoribosylglycinamide formyltransferase): marker via orthology, IEA based on GART (Hsa)
- gdi-1 (Rab GDP dissociation inhibitor): marker via orthology, IEA based on GDI2 (Hsa)
- hsp-60 (Chaperonin homolog Hsp-60, mitochondrial;Heat shock protein 60): marker via orthology, IEA based on HSPD1 (Hsa)
- itsn-1 (Intersectin-1;SH3 domain-containing protein): implicated via orthology, IEA based on Dap160 (Dme)
- K03B8.6 (uncharacterized protein): implicated via orthology, IEA based on MMP9 (Hsa)
- K07E3.4 (formate--tetrahydrofolate ligase): implicated via orthology, IEA based on MTHFD1 (Hsa) | marker via orthology, IEA based on MTHFD1 (Hsa)
- lbp-5 (Fatty acid-binding protein homolog 5): marker via orthology, IEA based on FABP3 (Hsa)
- lbp-6 (Fatty acid-binding protein homolog 6): marker via orthology, IEA based on FABP3 (Hsa)
- lbp-7 (Fatty acid-binding protein homolog 7): marker via orthology, IEA based on FABP3 (Hsa)
- lbp-8 (Fatty acid-binding protein homolog 8): marker via orthology, IEA based on FABP3 (Hsa)
- mbk-1 (Dual specificity tyrosine-phosphorylation-regulated kinase mbk-1): implicated via orthology, IEA based on DYRK1A (Hsa), Dyrk1a (Mmu), Dyrk1a (Rno), mnb (Dme) | marker via orthology, IEA based on DYRK1A (Hsa) | implicated, IMP (pk1398) PMID:34983389; IMP PMID:12618396
- mbk-2 (Dual specificity tyrosine-phosphorylation-regulated kinase mbk-2): implicated, IMP (pk1427) PMID:12618396
- mec-12 (Detyrosinated tubulin alpha-3 chain): marker via orthology, IEA based on TUBA1A (Hsa)
- mthf-1 (putative methylenetetrahydrofolate reductase (NADPH)): implicated via orthology, IEA based on MTHFR (Hsa)
- pad-1 (Protein pad-1): implicated, IMP PMID:10950924
- pad-2 (GDP-fucose protein O-fucosyltransferase 2): implicated, IMP PMID:15233996
- rcan-1 (Calcipressin-like protein): implicated, IMP PMID:12684004 | implicated via orthology, IEA based on RCAN1 (Hsa), sra (Dme)
- ric-4 (Synaptosomal-associated protein): implicated via orthology, IEA based on SNAP25 (Hsa)
- rplp-0 (Large ribosomal subunit protein uL10): marker via orthology, IEA based on Rplp0 (Rno)
- rsp-1 (putative splicing factor, arginine/serine-rich 1): marker via orthology, IEA based on SRSF4 (Hsa)
- sec-20 (Sec20 C-terminal domain-containing protein): marker via orthology, IEA based on BNIP1 (Hsa)
- snap-1 (Alpha-soluble NSF attachment protein;C2H2-type domain-containing protein): marker via orthology, IEA based on NAPB (Hsa)
- sod-1 (Superoxide dismutase): implicated via orthology, IEA based on SOD1 (Hsa)
- sod-5 (Superoxide dismutase): implicated via orthology, IEA based on SOD1 (Hsa)
- tba-2 (Tubulin alpha-2 chain): marker via orthology, IEA based on TUBA1A (Hsa)
- tba-4 (Tubulin alpha chain): marker via orthology, IEA based on TUBA1A (Hsa)
- unc-26 (Synaptojanin): implicated, IMP PMID:29367452 | implicated via orthology, IEA based on Synj (Dme)
- unc-40 (Netrin receptor unc-40): implicated via orthology, IEA based on fra (Dme)
- unc-62 (Homeobox protein unc-62): implicated via orthology, IEA based on CUP9 (Sce)
- xpb-1 (General transcription and DNA repair factor IIH helicase/translocase subunit XPB): marker via orthology, IEA based on ERCC3 (Hsa)
- xpd-1 (General transcription and DNA repair factor IIH helicase subunit XPD): marker via orthology, IEA based on ERCC2 (Hsa)

Further genes annotated to more specific terms (1):
elt-1
